Gene list: abnormal craniofacial development
Species: Mus musculus (genes given as human orthologs)
Database: Harmonizome dataset MPO Gene-Phenotype Associations
Description: anomaly in the process of forming the face and/or cranium (Mammalian Phenotype Ontology, MP_0003935)
Link: http://www.informatics.jax.org/searches/Phat.cgi?id=MP:0003935
Set type: phenotype
Association: gene-phenotype associations from phenotyping studies of knockout mice
Measurement: association by various assays depending on phenotype

Genes (295):
ABI1, ACVRL1, ADAM10, AGPAT2, AKAP13, ALDH1A2, ALKBH1, ALX1, ALX3, AMBN, AMELY, ANTXR1, AP2B1, APAF1, APH1A, ARID3B, B9D2, BARX1, BAZ1B, BCL11B, BMP7, BMPER, BNC2, CASK, CC2D2A,
CCM2, CCN2, CDH5, CDKN1C, CDON, CENPA, CHD7, CHRD, CHST14, CHTOP, CHUK, CLCN5, COL10A1, COL11A1, COL2A1, CRK, CSF1, CSK, CSNK2A1, CTNNB1, CTSK, DHCR7, DHRS3, DISP1, DKK1,
DLC1, DLG1, DLX2, DLX5, DLX6, DMP1, DSPP, ECE1, EDA, EDAR, EDN1, EDNRA, EDNRB, EFNB1, EFNB2, EGFR, ELP1, ENAM, ENG, ERP44, EYA1, FAM20A, FAM20C, FANCI, FGF10,
FGF16, FGF18, FGF8, FGF9, FGFR1, FGFR2, FLNA, FLVCR1, FOLR1, FOXA2, FOXC1, FOXC2, FOXE1, FOXF2, FOXG1, FOXH1, FOXI3, FOXO1, FRAS1, FREM2, FRS2, FST, FUZ, GAB1, GAD1,
GBX2, GCM2, GJA1, GLDC, GLI2, GLI3, GRB2, GSC, GSK3B, GTF2I, GTF2IRD1, HAND1, HAND2, HAPLN1, HDAC7, HECTD1, HES1, HESX1, HHAT, HHEX, HIC1, HIF1A, HIRA, HOXA1, HOXA2,
HOXA3, HSD17B7, IFT122, IFT88, INPP5E, IRF6, ISL1, ITGAV, ITGB1, ITGB8, JAG2, KAT6A, KAT7, KCNH2, KCNJ2, KDF1, KIAA0586, KIF3A, KIFAP3, KRIT1, LAMA3, LAMA5, LATS2, LEF1, LHX8,
LRP4, LRP6, LTBP1, LUZP1, LZTR1, MAFB, MAP3K11, MAP3K7, MAPK7, MARCHF5, MBD4, MECOM, MED12, MEF2C, MEN1, MIB1, MMP14, MMP20, MN1, MNT, MRTFB, MSX1, MSX2, MTHFD1L, MYCN,
NCOA6, NCSTN, NECTIN1, NF2, NFE2L2, NFIB, NFIC, NKX2-3, NKX2-5, NODAL, NOTCH1, NRP1, OPA1, OSR2, OTULIN, OTX2, OVOL2, PAK1IP1, PAX3, PAX6, PAX7, PAX9, PBX1, PCSK6, PDGFC,
PDGFRA, PDPK1, PDS5A, PDS5B, PGAP1, PHC1, PHF20, PITX1, PITX2, PKD1, PKDCC, PLXND1, POR, POSTN, PRDM1, PRDM16, PRRX1, PTCH1, RAD17, RASA1, RAX, RDH10, RECQL4, RERE, REV3L,
RFNG, RIPPLY3, ROR2, RPS6KA3, RPSA, RSPO2, RUNX2, RXRA, SATB2, SCHIP1, SETD2, SF3B2, SFN, SGPL1, SHH, SHOX2, SIM2, SIX1, SIX3, SLC32A1, SLC39A1, SLC39A4, SLC8A1, SMAD1, SMAD2,
SMAD5, SMAD7, SMG1, SMO, SNAI2, SOX11, SOX5, SOX9, SP3, SP6, SPRY2, STAG1, STK11, SUPV3L1, TBC1D32, TBX1, TBX10, TBX2, TBX3, TCF4, TCF7L2, TCOF1, TDG, TFAP2A, TGFB1,
TGFB2, TGFB3, TMEM107, TP63, TRPM6, TSHZ1, TTN, TULP3, TWSG1, UBR5, UHRF1, VANGL2, VCL, VEGFA, VEZF1, VHL, WDR19, ZEB1, ZEB2, ZMIZ1
